forebrain morphogenesis
Homo sapiens, Gene Ontology annotations

The process in which the anatomical structures of the forebrain are generated and organized. The forebrain is the anterior of the three primary divisions of the developing chordate brain or the corresponding part of the adult brain (in vertebrates, includes especially the cerebral hemispheres, the thalamus, and the hypothalamus and especially in higher vertebrates is the main control center for sensory and associative information processing, visceral functions, and voluntary motor functions).

Identifier: GO:0048853
Synonyms: prosencephalon morphogenesis
Parent terms: is a anatomical structure morphogenesis; part of forebrain development; part of brain morphogenesis
Aspect: biological process
Evidence codes: IEA electronic annotation; ISS sequence or structural similarity; NAS non-traceable author statement

Genes annotated directly (5):
- NF1 (neurofibromin 1): involved in, ISS
- PTEN (phosphatase and tensin homolog): involved in, ISS
- SLIT1 (slit guidance ligand 1): involved in, NAS PMID:9813312
- SMO (smoothened, frizzled class receptor): involved in, ISS; IEA
- TUBA1A (tubulin alpha 1a): involved in, IEA
